GO term: endosomal vesicle fusion
Species: Xenopus tropicalis
Database: Gene Ontology annotations
Description: The homotypic fusion of endocytic vesicles to form or add to an early endosome.
Identifier: GO:0034058
Synonyms: endosome vesicle fusion
Parent terms: is a vesicle fusion
Aspect: biological process
Evidence codes: IBA biological aspect of ancestor; IEA electronic annotation

Genes annotated directly (3):
- tgfbrap1 (transforming growth factor beta receptor associated protein 1): involved in, IBA
- vps41 (VPS41, HOPS complex subunit): acts upstream of or within, IEA | involved in, IBA
- vps8 (VPS8, CORVET complex subunit): involved in, IBA
